Relations of Homo sapiens IFI35 in MSigDB transcription factor motif sets, through Pathway Commons

IFI35 has its expression controlled by IRF1; IRF8.